PMC6433297-pbio.3000178.s010.xlsx-Down In Quiescence-Ensembl Gene ID
Homo sapiens, Enrichr library Rummagene signatures

Study: PMC6433297
Set type: gene sets mined from supplementary tables of open-access papers
Resource: https://rummagene.com/

Labelled down (126):
- ALYREF (Aly/REF export factor)
- ANP32B (acidic nuclear phosphoprotein 32 family member B)
- ARHGDIA (Rho GDP dissociation inhibitor alpha)
- ARID1A (AT-rich interaction domain 1A)
- CAD (carbamoyl-phosphate synthetase 2, aspartate transcarbamylase, and dihydroorotase)
- CBX1 (chromobox 1)
- CCNB1 (cyclin B1)
- CCT5 (chaperonin containing TCP1 subunit 5)
- CDC25A (cell division cycle 25A)
- CHAMP1 (chromosome alignment maintaining phosphoprotein 1)
- CHCHD4 (coiled-coil-helix-coiled-coil-helix domain containing 4)
- CNOT9 (CCR4-NOT transcription complex subunit 9)
- CPSF6 (cleavage and polyadenylation specific factor 6)
- DCTPP1 (dCTP pyrophosphatase 1)
- DDX39A (DExD-box helicase 39A)
- DEK (DEK proto-oncogene)
- DIS3L (DIS3 like exosome 3'-5' exoribonuclease)
- DLAT (dihydrolipoamide S-acetyltransferase)
- DNMT1 (DNA methyltransferase 1)
- DUT (deoxyuridine triphosphatase)
- EIF4G1 (eukaryotic translation initiation factor 4 gamma 1)
- ETV4 (ETS variant transcription factor 4)
- EWSR1 (EWS RNA binding protein 1)
- EXOSC9 (exosome component 9)
- GMPS (guanosine monophosphate synthase)
- GNL2 (G protein nucleolar 2)
- GPS1 (G protein pathway suppressor 1)
- HADH (hydroxyacyl-CoA dehydrogenase)
- HCFC1 (host cell factor C1)
- HDGF (heparin binding growth factor)
- HMGA1 (high mobility group AT-hook 1)
- HMGB1 (high mobility group box 1)
- HNRNPK (heterogeneous nuclear ribonucleoprotein K)
- HNRNPM (heterogeneous nuclear ribonucleoprotein M)
- HNRNPU (heterogeneous nuclear ribonucleoprotein U)
- HSP90AA1 (heat shock protein 90 alpha family class A member 1)
- HSP90AA4P (heat shock protein 90 alpha family class A member 4, pseudogene)
- HSP90AB1 (heat shock protein 90 alpha family class B member 1)
- HSP90AB3P (heat shock protein 90 alpha family class B member 3, pseudogene)
- ILF2 (interleukin enhancer binding factor 2)
- ILF3 (interleukin enhancer binding factor 3)
- KHSRP (KH-type splicing regulatory protein)
- KIF22 (kinesin family member 22)
- KPNB1 (karyopherin subunit beta 1)
- LARP1 (La ribonucleoprotein 1, translational regulator)
- LBR (lamin B receptor)
- LRRC59 (leucine rich repeat containing 59)
- MCM2 (minichromosome maintenance complex component 2)
- MCM3 (minichromosome maintenance complex component 3)
- MCM4 (minichromosome maintenance complex component 4)
- MCM5 (minichromosome maintenance complex component 5)
- MCMBP (minichromosome maintenance complex binding protein)
- MDC1 (mediator of DNA damage checkpoint 1)
- MMS22L (MMS22 like, DNA repair protein)
- MPHOSPH9 (M-phase phosphoprotein 9)
- MRPL37 (mitochondrial ribosomal protein L37)
- MRPL4 (mitochondrial ribosomal protein L4)
- MSH6 (mutS homolog 6)
- NASP (nuclear autoantigenic sperm protein)
- NCAPD2 (non-SMC condensin I complex subunit D2)
- NPRL3 (NPR3 like, GATOR1 complex subunit)
- NSD2 (nuclear receptor binding SET domain protein 2)
- NUCKS1 (nuclear casein kinase and cyclin dependent kinase substrate 1)
- NUP188 (nucleoporin 188)
- PA2G4 (proliferation-associated 2G4)
- PARP1 (poly(ADP-ribose) polymerase 1)
- PCNA (proliferating cell nuclear antigen)
- PNN (pinin, desmosome associated protein)
- POM121 (POM121 transmembrane nucleoporin)
- POM121B (POM121 transmembrane nucleoporin B (pseudogene))
- POM121C (POM121 transmembrane nucleoporin C)
- PPRC1 (PPARG related coactivator 1)
- PRCC (proline rich mitotic checkpoint control factor)
- PROSER1 (proline and serine rich 1)
- PRPF19 (pre-mRNA processing factor 19)
- PRRC2A (proline rich coiled-coil 2A)
- PSIP1 (PC4 and SRSF1 interacting protein 1)
- PSMD3 (proteasome 26S subunit, non-ATPase 3)
- PTBP1 (polypyrimidine tract binding protein 1)
- PTGES3 (prostaglandin E synthase 3)
- PTMA (prothymosin alpha)
- RAD23A (RAD23 nucleotide excision repair protein A)
- RBBP7 (RB binding protein 7, chromatin remodeling factor)
- RBM14 (RNA binding motif protein 14)
- RBM14-RBM4 (RBM14-RBM4 readthrough)
- RCC1 (regulator of chromosome condensation 1)
- RFC4 (replication factor C subunit 4)
- RRP1 (ribosomal RNA processing 1)
- RRP1B (ribosomal RNA processing 1B)
- SART3 (spliceosome associated factor 3, U4/U6 recycling protein)
- SCAF4 (SR-related CTD associated factor 4)
- SF3B2 (splicing factor 3b subunit 2)
- SF3B4 (splicing factor 3b subunit 4)
- SFPQ (splicing factor proline and glutamine rich)
- SGTA (small glutamine rich tetratricopeptide repeat co-chaperone alpha)
- SKA3 (spindle and kinetochore associated complex subunit 3)
- SKP2 (S-phase kinase associated protein 2)
- SLBP (stem-loop histone mRNA binding protein)
- SLC19A1 (solute carrier family 19 member 1)
- SMARCB1 (SWI/SNF related BAF chromatin remodeling complex subunit B1)
- SMC1A (structural maintenance of chromosomes 1A)
- SMC4 (structural maintenance of chromosomes 4)
- SMPD4 (sphingomyelin phosphodiesterase 4)
- SNRPA (small nuclear ribonucleoprotein polypeptide A)
- SRRM1 (serine and arginine repetitive matrix 1)
- SRSF1 (serine and arginine rich splicing factor 1)
- SRSF3 (serine and arginine rich splicing factor 3)
- SSRP1 (structure specific recognition protein 1)
- STMN1 (stathmin 1)
- TCERG1 (transcription elongation regulator 1)
- TCOF1 (treacle ribosome biogenesis factor 1)
- TEAD4 (TEA domain transcription factor 4)
- TFDP1 (transcription factor Dp-1)
- TFDP3 (transcription factor Dp family member 3)
- TMEM97 (transmembrane protein 97)
- TOP1 (DNA topoisomerase I)
- TP53 (tumor protein p53)
- TRA2B (transformer 2 beta homolog)
- UBAP2L (ubiquitin associated protein 2 like)
- UHRF1 (ubiquitin like with PHD and ring finger domains 1)
- USP10 (ubiquitin specific peptidase 10)
- USP22 (ubiquitin specific peptidase 22)
- USP39 (ubiquitin specific peptidase 39)
- WBP11 (WW domain binding protein 11)
- WDR76 (WD repeat domain 76)
- ZNF142 (zinc finger protein 142)
